regulation of smooth muscle tissue development
Homo sapiens, Gene Ontology annotations

Any process that modulates the frequency, rate or extent of smooth muscle tissue development.

Identifier: GO:1905899
Parent terms: is a regulation of muscle tissue development
Regulates: regulates smooth muscle tissue development
Aspect: biological process
Evidence codes: IEA electronic annotation

Genes annotated directly (1):
- TNN (tenascin N): involved in, IEA
